BHLHE22 (basic helix-loop-helix family member e22)
Homo sapiens, ChEA3 tissue library, endocrine glands

Content: genes co-expressed with the factor in samples of this tissue

Co-expressed genes (300):
TNFRSF21, AKR1C3, RP11-432I13.5, SELL, GDA, RP11-40A7.2, CACNG4, TLX1, SPAG6, FGF19, AC004381.6, MPP2, TLX2, EPGN, PLP1, RASGRF2, RP11-627D16.2, ELOVL2, PIK3C2G, GCG, SLC17A5, SPOCK3, PPY, MELTF, MT-ATP8,
KL, NLGN4X, SEPTIN7P3, DCAF12L2, SGPP2, ENHO, LGMN, SGK1, PCDHA14, SPATA17, OTOP3, FUCA2, GIGYF2, TMEM72, EPHA7, ENPEP, HCAR1, SIX2, PLAT, NPY4R2, MYO1D, F7, VN1R107P, COL26A1, CD109,
NPFFR2, DPP4, DUX4L27, PTCHD3, PNMA6B, TINF2, PLA1A, ABCB10P4, OSGIN2, NUCB2, ANXA7, ENTREP2, RNF180, UCN3, BAMBI, TPSP2, RP11-407N17.3, ALOX12B, PYGO1, HIRAP1, FAM107B, FMN2, ANKRD20A10P, PLA2G4A, GJA1,
GOLGA8T, CLIP1, GCNT1, H1-0, UGDH, PEX5L, STK38L, ADAM23, CCDC86, ACVR1B, MSX2, GATA3, RP11-19N8.3, RP11-460N20.4, ANKRD34B, RP11-459D22.1, GPR160, ZBBX, PCDHAC1, CAPG, RET, RP13-395E19.2, SLC9D1, SLC9A2, ACSL3,
RP11-761B3.1, C9orf57, CASR, RP11-536P16.5, PKP3, GREM2, MSS51, KCNJ4, XXBAC-BPG248L24.10, FAM110A, CYP7B1, EIF2AK1, SMCO3, NEO1, ANKRD30BP3, PPM1H, B4GALNT4, DNAH11, TSPAN33, STBD1, GJA3, TMEM229A, EPSTI1, PAX1, PGLYRP3,
RAB6D, HABP4, TM4SF5, RCAN2, C2orf72, PGM5P4, SLC27A2, RTN1, HES6, RP11-435F17.3, TOPAZ1, CCDC89, RTKN, CHRNA4, EMX1, CRACD, TBCEL, GLYATL1, PRPS2, EPN3, KCND2, ABLIM3, RNF217, PGCKA1, SLC39A2,
SIRPAP1, ATP5PBP5, SLC7A8, PVALB, BX842568.2, SMKR1, AC104057.1, SCAMP5, ATP7B, FRMPD4, CLTRN, LRRFIP1, PPP1R26, GUCY1B1, SLC7A4, PCDHAC2, GUCY1A1, SEPTIN14P2, ENPP7P5, FAM25C, ERLN, C10orf71, CHD3, DSC2, PCDHB7,
NPM2, FAM47C, CD2AP, EFNB3, MT-CYB, KRTAP5-1, CDYL2, SOCS2P2, TUBBP5, PLCL1, PCDHGB2, SEPTIN3, PPM1L, PRPH2, MYO5A, DENND1C, TDRKH, ACSS3, H4C10P, RP11-490D19.8, NEXMIF, DMRT3, BUB1B-PAK6, EPOP, GPRIN2,
METTL24, PHC1P1, ERICH5, CTAGE3P, CSRP1, FOXL2, NPY4R, B4GALNT3, ACE, TOM1L1, CACNG6, DDO, ZBTB45P2, SRGAP2, RP11-432I13.6, PTN, RP11-1134I14.4, CADM4, AF186192.5, NAA20, NCKIPSD, EZR, GFY, SLC38A1, PKN1,
MCIDAS, PDIA3P2, ST14, RAPGEF5, SIX1, DMTN, VMO1, MAP2, GUCA2A, LAMA3, DPY19L2P5, PLEKHF1, BX842568.1, MADD, SCRN1, PLPPR3, BX842568.4, PCDHA10, SEPTIN5, RP4-659I19.1, SPAM1, TMEM127, GCNT4, OR2C1, FAM171A1,
SPPL2A, CABCOCO1, RP3-412A9.12, ILDR1, RP11-638I8.1, GNAL, DENR, DSG2, EMB, RETREG1, DCTN1, PMEL, MKRN2OS, IRX3, SPTBN1, RLN1, TEP1, RP11-616M22.10, ENAH, ARHGAP44, ARF3, RPS23P10, MIA2, PRLR, NPY6RP,
PRR18, TJP2, NEDD9, EFS, SV2A, LRFN5, HMGXB3, EML1, PDGFC, FBXO41, RP11-434D2.9, OTUD1, SELENOI, TATDN2P3, NMT2, SETD7, LRP10, GPR162, ZNF664, FAM131B, AC007881.4, PSG4, ABCG4, SPR, MYO6
